Organism: Homo sapiens
Source: Human Phenotype Ontology gene annotations

Genes with this phenotype in their diseases (3):
- IARS1 (isoleucyl-tRNA synthetase 1): Growth delay-intellectual disability-hepatopathy syndrome (ORPHA:541423, occasional)
- FTO (FTO alpha-ketoglutarate dependent dioxygenase): lethal polymalformative syndrome, Boissel type (OMIM:612938, 6/6)
- RPS6KA3 (ribosomal protein S6 kinase A3): Coffin-Lowry syndrome (OMIM:303600)

Phenotype: Drumstick terminal phalanges
Rounding and broadening of the tufts of the distal phalanges.
Identifier: HP:0006129
Synonyms: Drumstick shaped digital bones
Parent terms: is a Abnormal distal phalanx morphology of finger
